Cell type: White blood cell, Bronchus
Species: Homo sapiens
Database: CellMarker 2.0
Cell Ontology: CL:0000738
Papers: Molecular subtyping reveals immune alterations associated with progression of bronchial premalignant lesions. Nature communications 2019 (PMID 31015447)
Tissue: Bronchus
Condition: normal

Marker genes (1):
- PTPRC (protein tyrosine phosphatase receptor type C): experiment (PMID 31015447)
